premature mitotic DNA replication initiation
Schizosaccharomyces pombe, PomBase single-locus phenotype annotations

A cellular process phenotype observed in the vegetative growth phase of the life cycle in which the initiation of nuclear DNA replication begins earlier than normal.

Identifier: FYPO:0003498
Synonyms: advanced mitotic DNA replication initiation; premature DNA replication initiation during mitotic cell cycle; premature DNA replication initiation during vegetative growth
Parent terms: is a abnormal mitotic DNA replication initiation
Child terms with annotated genes: premature mitotic DNA replication initiation from late origin (6)

Genes whose perturbation gives this phenotype (2):
- hpz1 (zf-PARP type zinc finger protein Hpz1, implicated in DNA repair): hpz1delta (deletion, Flow cytometry data) PMID:22970243
- mrc1 (claspin): mrc1delta (deletion, gel electrophoresis) PMID:21518960

Further genes annotated to more specific terms (6):
- poz1 (protein Poz1)
- taz1 (telomere length regulator)
- rap1 (telomere-binding protein Rap1)
- rif1 (telomere length regulator Rif1)
- bub1 (protein kinase Bub1)
- cds1 (replication checkpoint kinase cds1)
